GO term: positive regulation of blood vessel branching
Species: Bos taurus
Database: Gene Ontology annotations
Description: Any process that activates or increases the frequency, rate or extent of blood vessel branching.
Identifier: GO:1905555
Synonyms: positive regulation of branching involved in blood vessel morphogenesis; up regulation of branching involved in blood vessel morphogenesis; up regulation of patterning of blood vessels; up-regulation of branching involved in blood vessel morphogenesis; up-regulation of patterning of blood vessels; upregulation of branching involved in blood vessel morphogenesis
Parent terms: is a positive regulation of angiogenesis; is a positive regulation of morphogenesis of an epithelium; is a regulation of blood vessel branching
Regulates: positively regulates branching involved in blood vessel morphogenesis
Aspect: biological process
Evidence codes: IEA electronic annotation

Genes annotated directly (3):
- FGF2 (fibroblast growth factor 2): involved in, IEA
- SIRT6 (sirtuin 6): involved in, IEA
- ABL1 (ABL proto-oncogene 1, non-receptor tyrosine kinase): involved in, IEA
